Organism: Aspergillus nidulans FGSC A4
Source: Gene Ontology annotations
Aspect: molecular function
Evidence codes: IBA biological aspect of ancestor

Genes annotated directly (1):
- trm44: enables, IBA

Further genes annotated to more specific terms (2):
- ANIA_00141 (tRNA (uracil(54)-C(5))-methyltransferase)
- ANIA_05119 (tRNA (carboxymethyluridine(34)-5-O)-methyltransferase)

GO term: tRNA (uridine) methyltransferase activity
Catalysis of the transfer of a methyl group from a donor to a uracil residue in a tRNA molecule.
Identifier: GO:0016300
Synonyms: tRNA (uracil) methyltransferase activity
Parent terms: is a tRNA methyltransferase activity
Child terms with annotated genes: tRNA (uracil(54)-C5)-methyltransferase activity, S-adenosyl methionine-dependent (1); tRNA (5-carboxymethyluridine(34)-5-O)-methyltransferase activity (1); tRNA(Ser) (uridine(44)-2'-O-ribose)-methyltransferase activity (1)
